Organism: Mus musculus
Source: miEAA, MNDR precursor

microRNAs (79):
- mmu-let-7d
- mmu-mir-433
- mmu-mir-221
- mmu-mir-141
- mmu-mir-17
- mmu-mir-18a
- mmu-mir-181c
- mmu-mir-431
- mmu-mir-22
- mmu-mir-126a
- mmu-mir-133b
- mmu-mir-99b
- mmu-mir-195a
- mmu-mir-125a
- mmu-mir-98
- mmu-mir-212
- mmu-mir-337
- mmu-mir-301a
- mmu-mir-326
- mmu-mir-298
- mmu-mir-107
- mmu-mir-203
- mmu-mir-20a
- mmu-mir-15a
- mmu-mir-33
- mmu-mir-144
- mmu-mir-93
- mmu-mir-19a
- mmu-mir-15b
- mmu-mir-320
- mmu-mir-20b
- mmu-mir-151
- mmu-mir-134
- mmu-mir-346
- mmu-mir-30a
- mmu-mir-338
- mmu-mir-409
- mmu-mir-29a
- mmu-mir-106a
- mmu-mir-455
- mmu-mir-27a
- mmu-let-7b
- mmu-mir-29c
- mmu-mir-31
- mmu-let-7i
- mmu-mir-652
- mmu-mir-340
- mmu-mir-381
- mmu-mir-101b
- mmu-mir-200c
- mmu-mir-132
- mmu-mir-489
- mmu-mir-666
- mmu-mir-193b
- mmu-mir-23b
- mmu-mir-27b
- mmu-let-7g
- mmu-mir-155
- mmu-mir-181a-1
- mmu-mir-135b
- mmu-mir-485
- mmu-mir-342
- mmu-mir-18b
- mmu-mir-30e
- mmu-mir-181d
- mmu-mir-449c
- mmu-mir-328
- mmu-mir-146a
- mmu-mir-23a
- mmu-mir-25
- mmu-mir-101a
- mmu-mir-376b
- mmu-mir-488
- mmu-mir-598
- mmu-mir-222
- mmu-mir-146b
- mmu-mir-140
- mmu-let-7e
- mmu-mir-106b

microRNA set: Encephalomyelitis acute disseminated
